Organism: Homo sapiens
Source: Rat Genome Database disease ontology annotations
Evidence codes: EXP inferred from experiment; IAGP association of genotype and phenotype; ISS sequence or structural similarity

Genes annotated directly (3):
- ABCB6 (ATP binding cassette subfamily B member 6 (LAN blood group)): IAGP from ClinVar PMID:25741868; IAGP from ClinVar PMID:28492532
- HFE (homeostatic iron regulator): IAGP from ClinVar PMID:10381492; IAGP from ClinVar PMID:11875012
- PPOX (protoporphyrinogen oxidase): EXP from CTD; IAGP from ClinVar; IAGP from OMIM; 9 more

Disease: variegate porphyria
An autosomal dominant porphyria that is due to a deficiency of protoporphyrinogen oxidase (EC 1.3.3.4) in the LIVER, the seventh enzyme in the 8-enzyme biosynthetic pathway of HEME. Clinical features include both neurological symptoms and cutaneous lesions. Patients excrete increased levels of porphyrin precursors, COPROPORPHYRINS and protoporphyrinogen.
Identifier: DOID:4346
Synonyms: homozygous variegate porphyria; porphyria, South African type; porphyria variegata; PPOX deficiency; PPOX-related condition; protocoproporphyria
Parent terms: is a acute porphyria; is a Hepatic Porphyrias
Child terms with annotated genes: Variegate Porphyria, Childhood-Onset (1)
